Organism: Rattus norvegicus
Source: Rat Genome Database disease ontology annotations
Evidence codes: ISO sequence orthology; ISS sequence or structural similarity

Genes annotated directly (16):
- Srd5a3 (steroid 5 alpha-reductase 3): ISO from ClinVar PMID:21937992
- Ocrl (OCRL, inositol polyphosphate-5-phosphatase): ISO from ClinVar PMID:25741868
- Atp6v0a4 (ATPase H+ transporting V0 subunit a4): ISO from ClinVar PMID:12414817
- Fam20c (FAM20C, golgi associated secretory pathway kinase): ISS from MouseDO
- Vdr (vitamin D receptor): ISO from CTD PMID:1338926; ISO from ClinVar PMID:22145479; ISO PMID:2849209; 1 more
- Gatm (glycine amidinotransferase): ISO from ClinVar PMID:25741868
- Pth1r (parathyroid hormone 1 receptor): ISO from CTD PMID:10375030
- Cyp27b1 (cytochrome P450, family 27, subfamily b, polypeptide 1): ISO PMID:11416220; ISO from CTD PMID:16494812; ISO from ClinVar PMID:25741868; 2 more
- Ctns (cystinosin, lysosomal cystine transporter): ISO from ClinVar PMID:12204010
- Abcb11 (ATP binding cassette subfamily B member 11): ISO from ClinVar PMID:10579978
- Casr (calcium-sensing receptor): ISO PMID:12671052
- Ercc6 (ERCC excision repair 6, chromatin remodeling factor): ISO from ClinVar PMID:25741868
- Pth (parathyroid hormone): ISO from CTD PMID:10375030
- Fah (fumarylacetoacetate hydrolase): ISO from ClinVar PMID:11754109
- Slc34a3 (solute carrier family 34 member 3): ISO from ClinVar PMID:25741868
- Arx (aristaless related homeobox): ISO from ClinVar PMID:28492532

Further genes annotated to more specific terms (17):
- Alpl (alkaline phosphatase, biomineralization associated)
- Bglap (bone gamma-carboxyglutamate protein)
- Ccn6 (cellular communication network factor 6)
- Clcn5 (Cl-/H+ antiporter 5)
- Cyp27b1<em1Thka>
- Cyp2r1 (cytochrome P450, family 2, subfamily r, polypeptide 1)
- Cyp3a2 (cytochrome P450, family 3, subfamily a, polypeptide 2)
- Dmp1 (dentin matrix acidic phosphoprotein 1)
- Enpp1 (ectonucleotide pyrophosphatase/phosphodiesterase 1)
- Fbn1 (fibrillin 1)
- Fgf23 (fibroblast growth factor 23)
- Mepe (matrix extracellular phosphoglycoprotein)
- Phex (phosphate regulating endopeptidase X-linked)
- Slc34a1 (solute carrier family 34 member 1)
- Vdr<em1Thka>
- Vdr<em2Thka>
- Wdr72 (WD repeat domain 72)

Disease: rickets
A bone remodeling disease that has material basis in impaired mineralization or calcification of bones before epiphyseal closure due to deficiency or impaired metabolism of vitamin D, phosphorus or calcium which results in softening and deformity located in bone.
Identifier: DOID:10609
Synonyms: active rickets; rachitis; vitamin D hydroxylation-deficient rickets
Parent terms: is a bone remodeling disease; is a calcium metabolism disease; is a Metabolic Bone Diseases; is a Vitamin D Deficiency
Child terms with annotated genes: vitamin D-dependent rickets (7); osteomalacia (5); renal osteodystrophy (2); Hypophosphatemic Rickets (15)
